Transcription factor: HES3 (hes family bHLH transcription factor 3)
Species: Homo sapiens
Database: ChEA3 tissue library, breast
Content: genes co-expressed with the factor in samples of this tissue

Co-expressed genes (300):
PROP1, RP11-3L10.3, RP11-679I18.4, RP11-408E5.6, AC018717.2, RP11-137P24.5, CTC-479C5.6, RPSAP57, CFAP144P2, RP11-419L9.1, RP11-97O12.3, OR4C1P, ATP6V0E1P2, FAM25EP, RP11-405F3.2, OR8A2P, RP11-173E2.1, MBD3L4, HNRNPA1P20, KHDC1P1, MTND4LP24, OR10C1, IHH, XTBD1P2, ZNF861P,
TAAR6, HDGFL1, FBLL1, A3GALT2, RP11-49K24.5, MTCO1P35, LYZL1, FAM90A11, HNRNPA1P35, OR6D1P, OR4C49P, HNRNPA1P2, OR5AU1, AC023908.1, MLNR, CEACAMP6, GPX5, OR10AD1, PRAMEF8, OR5P3, RP11-710E1.1, GSTA10P, RPS3P7, OR7E66P, GSX2,
FAM181A, RBAK-RBAKDN, OR7E104P, RP11-18B16.1, PITX2, SLC25A45, MAGEB18, UGT1A2P, CRTC2, LONRF2P2, GDF6, BHLHA9, PNMA6A, UCN3, RP4-631H13.5, MBD3L3, RP11-941H19.1, OR10R3P, PSMC1P4, SLC32A1, SHISA6, RPL5P7, PRSS3P3, INO80B, ZNHIT1P1,
RP1-292L20.2, ZIC3, XXBAC-B33L19.15, AE000658.25, NUTF2P8, HNRNPA3P7, ADAM20P3, RP11-790I12.6, OR1N2, TRBV12-3, OR7E83P, OR8A3P, OR6C1, RP11-107G24.3, RP11-10G12.2, AC007394.3, CH17-184J24.1, RP11-693J15.3, RP3-465N24.5, IQCC, RP11-812D23.1, CDK7P1, SPATA31A1, SMPD4P2, OR56A3,
CRIPTOP5, OR2L5, KIF5A, VDR, RPL12P10, RP11-64K12.1, OR6E1P, HNRNPA1P4, SPCS2P3, U40455.1, RP11-22C11.1, RP11-53I6.1, HNRNPA1P51, OR5M2P, MRGPRE, SYNDIG1, DUS2, HHATL, RP11-851M3.1, NACAP7, RP11-5A11.1, KRT8P43, LIN9, OR7E41P, TRIM62,
RP11-565J7.1, NXF3, RP11-19N8.2, OR4A1P, SLC6A13, RP11-500M8.6, RP11-158I3.1, MIA-RAB4B, OR8B9P, SYNDIG1L, MTND1P28, RBM22P6, CRNN, GIT2, CYP11B1, PRAMEF6, OR52M1, MYH7B, RP11-568J23.1, PRAMEF22, IFNA7, IGKV1OR-2, GUSBP4, CTD-2224J9.8, FKBP4P6,
TGIF2P1, CTRB1, AC011406.2, HNRNPLP1, ATP2A3, RP11-411B10.8, TPO, C6orf47, TLR12P, GNB3, AP000361.2, MTND2P14, HOXA2, CTB-88F18.2, RPRML, RP11-163O19.8, GAPDHP26, RP11-288K12.1, AC006483.5, MSANTD2P1, DNM1P31, RPSAP14, RPSAP2, GPR31, CACNG7,
RP5-994D16.12, SNX6P1, CACNG2, C8G, TEKT2, PPP1R14D, RP11-388K12.3, PRAMEF18, LRFN2, BNIP3P39, ADORA3, RP11-89K11.1, ST8SIA3, TMEM178A, MUS81, TMEM222, U82695.5, USP17L13, AC004159.1, SPATA31A3, SUMO2P14, SPEG, RNASE9, TUBBP1, THAP12P9,
GZMH, B3GAT2, TRBV7-9, DNM1P30, TUBB8P4, AP000357.4, ATXN7L3, EID2B, FAM90A26, FAM32BP, ZNF589, SDR9C7, FTLP1, PRAMEF5, SPMIP3, IGKV1OR9-2, SNAP91, NPHS1, SSTR3, PSMD4P1, ZXDA, GLS2, SNAP23P1, HLA-H, CH507-154B10.3,
PPP1R17, RP11-163O19.11, OR4K3, OR7C1, SLC45A4, IGKV3D-31, HOXA9, ZNF750, GTPBP1, RP11-190C22.1, NOXRED1, MTND4P5, DCAF12L2, ARK2C, ACTR3BP3, SIAH1, RPL9P25, MTND5P15, TNRC18P3, GGTLC2, TSLIG2, RP11-403I13.4, RP11-140L24.3, UROD, KRT32,
VN1R96P, MESP2, GAREM2, UBOX5, CDIPT, RPL23AP26, PHEX, RP11-69H7.2, CTD-2102P23.1, ZIC4, AC098826.4, GRK5, PPIAP3, PPIAP33, NHERF4, STAR, RP11-22N12.2, GALNT8, TUBBP9, C1QTNF2, RPS15AP40, GUSBP12, USP24P1, RPL23AP76, TRBV26OR9-2,
SMIM43, CH17-13I23.3, RARB, RP11-536P16.5, SLC8A2, NUS1P1, PAX4, SPAG11B, AKR1C6P, KLHL10, PRAMEF27, ARL4AP2, FGF17, SCGB2B2, RP11-298C3.2, RP3-499B10.3, POLR2J4, NR0B1, ZXDB, RPL13AP23, GML, RP11-289K10.1, AC023491.2, RP11-346I3.2, ACTR3BP4
